# mitral valve formation

Organism: Sus scrofa
Source: Gene Ontology annotations
Aspect: biological process
Evidence codes: IEA electronic annotation

The developmental process pertaining to the initial formation of the mitral valve from unspecified parts. This process begins with the specific processes that contribute to the appearance of the discrete structure and ends when the structural rudiment is recognizable.

Genes annotated directly (3):
- DCHS1 (dachsous cadherin-related 1): involved in, IEA
- NOTCH1 (notch receptor 1): involved in, IEA
- ZFPM1 (zinc finger protein, FOG family member 1): involved in, IEA

Identifier: GO:0003192
Parent terms: is a atrioventricular valve formation; part of mitral valve morphogenesis
